Organism: Homo sapiens
Source: Gene Ontology annotations
Aspect: molecular function
Evidence codes: IBA biological aspect of ancestor; IDA direct assay; IEA electronic annotation; ISS sequence or structural similarity

Genes annotated directly (1):
- LIAS (lipoic acid synthetase): enables, IDA PMID:36281303; IEA; ISS; IBA

GO term: lipoate synthase activity
Catalysis of the reaction: [[Fe-S] cluster scaffold protein carrying a second [4Fe-4S]2+ cluster] + N(6)-octanoyl-L-lysyl-[protein] + 2 oxidized [2Fe-2S]-[ferredoxin] + 2 S-adenosyl-L-methionine + 4 H+ = [[Fe-S] cluster scaffold protein] + N(6)-[(R)-dihydrolipoyl]-L-lysyl-[protein] + 4 Fe3+ + 2 hydrogen sulfide + 2 5'-deoxyadenosine + 2 L-methionine + 2 reduced [2Fe-2S]-[ferredoxin].
Identifier: GO:0016992
Synonyms: lipoic acid synthase
Parent terms: is a sulfurtransferase activity
